Ferroptosis drivers, FerrDb: gene and evidence
Organism: Homo sapiens

CDK12: CDK12-deficient CRPC cells escape ferroptosis by downregulating ACSL4 expression [CDK12 promotes ACSL4, ACSL4 promotes Ferroptosis; validated; PMID 38736108]
MIR30A: miR-30a-5p induces hippocampal neuronal ferroptosis and exacerbates post-CCH cognitive dysfunction by targeting SIRT1 and reducing NRF2 nuclear translocation [MIR30A inhibits SIRT1, SIRT1 promotes NRF2, NRF2 promotes GPX4, GPX4 inhibits Ferroptosis; validated; PMID 38636610] The miR-30c-5p microRNA can downregulate KRAS expression and promote ferroptosis in cervical cancer cells by inhibiting METTL3-mediated m6A modification of the KRAS anti-death gene [MIR30A inhibits METTL3, METTL3 promotes KRAS, KRAS inhibits Ferroptosis; validated; PMID 38286198]
POU6F1: POU6F1 promotes ferroptosis by increasing lncRNA-CASC2 transcription to regulate SOCS2/SLC7A11 signaling in gastric cancer [POU6F1 promotes lncRNA-CASC2, lncRNA-CASC2 promotes SOCS2, SOCS2 inhibits SLC7A11, SLC7A11 inhibits Ferroptosis; validated; PMID 38267746]
GSTM3: GSTM3 enhances radiosensitivity of nasopharyngeal carcinoma by promoting radiation-induced ferroptosis through USP14/FASN axis and GPX4 [GSTM3 promotes USP14, USP14 promotes FASN, FASN promotes Ferroptosis, GSTM3 inhibits GPX4, GPX4 inhibits Ferroptosis; validated; PMID 38228715]
Circ_0087851: Circ_0087851 performed as a tumor suppressor and ferroptosis promoter by the miR-593-3p/BAP1 axis [Circ_0087851 inhibits miR-593-3p, miR-593-3p inhibits BAP1, BAP1 promotes Ferroptosis; validated; PMID 38642144]
MIR210HG: Furthermore, we investigated the underlying mechanism through which elevated levels of MIR210HG promotes the transition from a contractile phenotype to a synthetic phenotype in PASMCs under hypoxia via activation of autophagy-dependent ferroptosis pathway [MIR210HG promotes Ferroptosis; validated; PMID 38635022]
TRIM33: TRIM33 induces cellular ferroptosis through E3 ligase-dependent degradation of TFRC—a known inhibitor of this process—thus elucidating the specific type and site at which TFRC undergoes modification by TRIM33 [TRIM33 inhibits TFRC, TFRC inhibits Ferroptosis; validated; PMID 38909931]
STUB1: STUB1 promotes ferroptosis in lung cancer cells [STUB1 inhibits HSPB1, HSPB1 inhibits Ferroptosis; validated; PMID 38661247]
CircEXOC: CircEXOC5 Aggravates Sepsis-Induced Acute Lung Injury by Promoting Ferroptosis Through the IGF2BP2/ATF3 Axis [CircEXOC5 promotes IGF2BP2, IGF2BP2 inhibits ATF3, ATF3 inhibits Ferroptosis; validated; PMID 37647879]
RGMB-AS1: RGMB-AS1 promoted ferroptosis by regulating NAA10 activity [RGMB-AS1 promotes NAA10, NAA10 promotes Ferroptosis, RGMB-AS1 promotes HMOX1, HMOX1 promotes Ferroptosis; validated; PMID 38574881]
CISD1: Inhibiting CISD1 reduced mitochondrial damage/ferroptosis in LPS-induced acute lung injury [CISD1 promotes Ferroptosis; validated; PMID 38377860] Meanwhile, the overexpression of CISD1 effectively alleviated Cu-caused mitochondrial-dependent ferroptosis, while silent CISD1 eliminated the therapeutic role of mitomiR-12294-5p inhibitor [CISD1 inhibits Ferroptosis; validated; PMID 38965774]
Lcn2-204: Knockdown of LncRNA Lcn2-204 alleviates sepsis-induced cardiomyocyte iron overload and ferroptosis [Lcn2-204 promotes Ferroptosis; validated; PMID 38761990]
CircDCBLD2: CircDCBLD2 overexpression increased PARK7 ubiquitination degradation by upregulating STUB1 through its interaction with HuR, inhibiting HSC activation and promoting HSC ferroptosis, ultimately enhancing liver fibrosis [CircDCBLD2 promotes STUB1, STUB1 inhibits PARK7, PARK7 inhibits Ferroptosis; validated; PMID 38310161]
circFOXP1: CircFOXP1-231aa binds with OTUD4, to enhance ICC cell ferroptosis and inhibits ICC progression [circFOXP1 promotes Ferroptosis; validated; PMID 38945202]
OTUD4: OTUD4 promotes ICC cell ferroptosis through inhibition of NCOA4 ubiquitination [OTUD4 promotes NCOA4, NCOA4 promotes Ferroptosis; validated; PMID 38945202]
ABI3BP: ABI3BP knockout suppresses radiation-induced ferroptosis, alleviating aging [ABI3BP inhibits Klotho, Klotho inhibits Ferroptosis; validated; PMID 38812032]
TCF12: TCF12 induces ferroptosis by suppressing OTUB1-mediated SLC7A11 deubiquitination to promote cisplatin sensitivity in oral squamous cell carcinoma [TCF12 inhibits OTUB1, OTUB1 promotes SLC7A11, SLC7A11 inhibits Ferroptosis; validated; PMID 38946134]
SOX9: SOX9 knockdown restricts ferroptosis in OGD/R-exposed 661 W cells [SOX9 promotes Ferroptosis; validated; PMID 38335885]
LRRK2: Inhibition of LRRK2 downregulates ferroptosis and P-P65 expression [LRRK2 inhibits GPX4, GPX4 inhibits Ferroptosis; validated; PMID 38477420]
ALDH5A1: Silencing of ALDH5A1 attenuates DDP-induced ferroptosis in ESCC in vitro and in vivo [ALDH5A1 promotes Ferroptosis; validated; PMID 38923019]
TBX5: TBX5 promoted ferroptosis in lung cancer cells [TBX5 inhibits YAP1, YAP1 promotes TEAD1, TEAD1 inhibits Ferroptosis; validated; PMID 38735135]
SIRT5: These results suggest that knockdown of SIRT5 inhibits ferroptosis, inflammation and oxidative stress, which alleviates cerebral I/R injury in a rat MCAO model [SIRT5 inhibits (Nrf2/HO-1), (Nrf2/HO-1) inhibits Ferroptosis; validated; PMID 38170384]
TLR3: TLR3 activation enhances abscopal effect of radiotherapy in HCC by promoting tumor ferroptosis [TLR3 promotes Ferroptosis; validated; PMID 38671318]
MIR22HG: Mir22hg facilitates ferritinophagy-mediated ferroptosis in sepsis by recruiting the m6A reader YTHDC1 and enhancing Angptl4 mRNA stability [MIR22HG promotes YTHDC1, YTHDC1 promotes Angptl4, Angptl4 promotes Ferroptosis; validated; PMID 38842666]
circUQCRC2: Knockdown of circUQCRC2 inhibits H/R-induced apoptosis, inflammation, and ferroptosis via regulating miR-208a-3p/CELF2 in HK-2 cells [circUQCRC2 inhibits miR-208a-3p, miR-208a-3p inhibits CELF2, CELF2 promotes Ferroptosis; validated; PMID 38664873]
